Organism: Mus musculus
Source: miEAA, GO Annotations indirect mature

microRNAs (4):
- mmu-miR-149-5p
- mmu-miR-26a-5p
- mmu-miR-9-5p
- mmu-miR-340-5p

microRNA set: cysteine transmembrane transport (GO:1903712)
